Organism: Rattus norvegicus
Source: miEAA, Cellular miRNAome Highly expressed mature

microRNAs (10):
rno-let-7c-5p, rno-let-7f-5p, rno-miR-100-5p, rno-miR-10a-5p, rno-miR-143-3p, rno-miR-21-5p, rno-miR-22-3p, rno-miR-222-3p, rno-miR-31a-5p, rno-miR-92a-3p

microRNA set: Highly expressed in Smooth muscle cell uterus
